PRMT3 (protein arginine methyltransferase 3)
Homo sapiens, ChIP-Atlas target genes

Method: ChIP-seq peaks within 1 kb of the transcription start site, averaged over public experiments; at most 1,000 genes are listed

Genes ranked by mean peak score (1):
- PRMT3 (protein arginine methyltransferase 3)
